Gene list: Heart_CT1_dendritic cell
Species: Homo sapiens
Database: Harmonizome dataset HuBMAP ASCT+B Augmented with RNA-seq Coexpression
Set type: cell type
Association: gene-cell type associations from curated genetic association studies
Measurement: association by various assays and literature curation

Genes (8):
C1QA, CD14, ITGAM, TYROBP, LY75, FOLR2, ITGAE, ITGAX
